Organism: Bos taurus
Source: Gene Ontology annotations
Aspect: biological process
Further genes annotated only to more specific terms: 592
Evidence codes: IBA biological aspect of ancestor; IEA electronic annotation; ISS sequence or structural similarity

Genes annotated directly (2):
- TNFRSF1A (TNF receptor superfamily member 1A): involved in, ISS
- ACOD1 (aconitate decarboxylase 1): involved in, IBA; IEA

Genes annotated directly: involved in, IBA (12):
- CYBB (cytochrome b-245 beta chain)
- DUOX1 (dual oxidase 1)
- DUOX2 (dual oxidase 2)
- NOX3 (NADPH oxidase 3)
- NOX4 (NADPH oxidase 4)
- NOX5 (NADPH oxidase 5)
- SSC5D (scavenger receptor cysteine rich family member with 5 domains)
- STAT2 (signal transducer and activator of transcription 2)
- STAT3 (signal transducer and activator of transcription 3)
- STAT5A (signal transducer and activator of transcription 5A)
- STAT5B (signal transducer and activator of transcription 5B)
- STAT6 (signal transducer and activator of transcription 6)

Genes annotated directly: involved in, IEA (100):
- A0A3Q1LIK8
- A0A3Q1LPD3
- A0A3Q1M0J5
- A0A3Q1M914
- A0A3Q1ME63
- A0A7R8GV28
- A0AAA9RYC1
- A0AAA9T415
- A0AAA9TCM1
- A0AAA9U0J6
- A0ABI0NXF4
- A0ABI0P2Q8
- CAMP (cathelicidin antimicrobial peptide)
- CATHL1 (cathelicidin 1)
- CATHL2 (cathelicidin 2)
- CATHL3 (cathelicidin antimicrobial peptide)
- CATHL4 (cathelicidin 4)
- CATHL5 (cathelicidin 5)
- CATHL6 (cathelicidin 6)
- CD40 (CD40 molecule)
- CXCL10 (C-X-C motif chemokine ligand 10)
- CXCL11 (C-X-C motif chemokine ligand 11)
- CXCL12 (C-X-C motif chemokine ligand 12)
- CXCL13 (C-X-C motif chemokine ligand 13)
- CXCL2 (chemokine (C-X-C motif) ligand 2)
- CXCL3 (chemokine (C-X-C motif) ligand 3)
- CXCL5 (chemokine (C-X-C motif) ligand 5)
- CXCL8 (C-X-C motif chemokine ligand 8)
- CXCL9 (C-X-C motif chemokine ligand 9)
- DEFB1 (beta-defensin 1)
- DEFB10 (beta-defensin 10)
- DEFB12
- DEFB13 (Beta-defensin 13)
- DEFB2
- DEFB3 (defensin beta 3)
- DEFB4A (defensin, beta 4A)
- DEFB5 (defensin, beta 5)
- DEFB6 (defensin beta 6)
- DEFB7 (defensin beta 7)
- EBD (enteric beta-defensin)
- FADD (Fas associated via death domain)
- G3MXI5
- G8JKZ9
- GRO1 (chemokine (C-X-C motif) ligand 1 (melanoma growth stimulating activity, alpha))
- HCK (HCK proto-oncogene, Src family tyrosine kinase)
- IFN-TAU (interferon-tau-like)
- IFN-tau-c1 (interferon tau c1)
- IFNAA (interferon alpha-A)
- IFNAB (interferon-alpha-B)
- IFNAC (IFN-alpha C)
- IFNAD (interferon-alpha-D)
- IFNAG (interferon alpha G)
- IFNAH (interferon alpha H)
- IFNB1 (interferon, beta 1, fibroblast)
- IFNB2
- IFNB3 (interferon, beta 3)
- IFNE (interferon epsilon)
- IFNGR1 (interferon gamma receptor 1)
- IFNK (interferon kappa)
- IFNT2 (interferon tau)
- IFNT3 (interferon tau-3)
- IFNW1 (interferon, omega 1)
- IL36R (interleukin 36 receptor)
- INFAF (interferon alpha F)
- KLRK1 (killer cell lectin like receptor K1)
- LAP (lingual antimicrobial peptide)
- LOC100298530 (interferon omega-1)
- LOC112441471 (interferon beta)
- LOC112443481 (cathelicidin-4)
- LOC112444583 (beta-defensin 15-like)
- LOC112444617 (beta-defensin 109-like)
- LOC112445660 (interferon tau-1)
- LOC112447878 (interferon beta-3)
- LOC132344086 (beta-defensin 103A-like)
- LOC132345931 (interferon alpha-H-like)
- LOC523244 (interferon alpha-B-like)
- LOC523509 (interferon omega-1)
- LOC525550 (interferon beta-2)
- LOC617556 (interferon alpha-1-like)
- LOC618947 (interferon alpha-B-like)
- LOC781778 (interferon omega-1)
- LOC781948 (interferon omega-1)
- LOC783912 (interferon alpha-H)
- LOC784525 (interferon beta-2)
- LOC789175 (beta-defensin 103B-like)
- LYN (LYN proto-oncogene, Src family tyrosine kinase)
- NGP (neutrophilic granule protein-like)
- O18815
- P07348
- PF4 (platelet factor 4)
- PIK3CD (phosphatidylinositol-4,5-bisphosphate 3-kinase catalytic subunit delta)
- PPBP (pro-platelet basic protein)
- SPAG11B (sperm associated antigen 11B)
- TAP (tracheal antimicrobial peptide)
- TBK1 (TANK binding kinase 1)
- TNFRSF11A (TNF receptor superfamily member 11a)
- TRIM41 (tripartite motif containing 41)
- TRIM52 (tripartite motif containing 52)
- TYROBP (transmembrane immune signaling adaptor TYROBP)
- WAS (WASP actin nucleation promoting factor)

GO term: defense response
Reactions, triggered in response to the presence of a foreign body or the occurrence of an injury, which result in restriction of damage to the organism attacked or prevention/recovery from the infection caused by the attack.
Identifier: GO:0006952
Synonyms: defence response; physiological defense response
Parent terms: is a response to stress
Child terms with annotated genes: behavioral defense response (6); defense response to tumor cell (8); respiratory burst involved in defense response (1); inflammatory response (200); cellular defense response (2); defense response to bacterium (196); defense response to fungus (24); defense response to virus (133); defense response to other organism (393)
